# HYDROCEPHALUS, NONSYNDROMIC, AUTOSOMAL RECESSIVE 1

Organism: Homo sapiens
Source: DisGeNET, all sources
Class: Disease or Syndrome

Score 0.3 or more (1):
CCDC88C

Score below 0.1, mostly text-mined (7):
FOXC1, L1CAM, PAK3, NHERF1, BBS9, ADAMTS20, B3GLCT

UMLS: C3887608
